# lipid biosynthetic process (GO:0008610)

Organism: Mus musculus
Source: miEAA, GO Annotations indirect mature

microRNAs (26):
mmu-miR-335-5p, mmu-miR-350-3p, mmu-miR-7b-5p, mmu-miR-101b-3p, mmu-miR-224-5p, mmu-miR-297a-5p, mmu-miR-582-3p, mmu-miR-135a-5p, mmu-miR-340-5p, mmu-miR-451a, mmu-let-7e-5p, mmu-miR-425-5p, mmu-miR-335-3p, mmu-miR-144-3p, mmu-miR-135b-5p, mmu-miR-15a-5p, mmu-miR-181a-5p, mmu-miR-124-3p, mmu-miR-24-3p, mmu-miR-875-5p, mmu-miR-541-5p, mmu-miR-1927, mmu-miR-9-5p, mmu-miR-669f-3p, mmu-miR-291b-3p,
mmu-miR-223-3p
